SLC3A1 (Homo sapiens): relations recorded in curated interaction databases

SLC3A1 interacts with EGFR (BioGRID) [PMID 28065597]; SLC7A8 (BioGRID/HPRD) [PMID 10574970]; SLC7A9 (IntAct) [PMID 32494597].
SLC3A1 is in a complex with SLC7A9 (IntAct) [PMID 14681455, 32494597, 32817565].